Organism: Homo sapiens
Source: DGIdb

Targets (4):
- IL3RA (interleukin 3 receptor subunit alpha): binder; ChEMBL, TTD
- CD3E (CD3 epsilon subunit of T-cell receptor complex): binder; ChEMBL
- CD3D (CD3 delta subunit of T-cell receptor complex): binder; ChEMBL
- CD3G (CD3 gamma subunit of T-cell receptor complex): binder; ChEMBL

Compound: FLOTETUZUMAB
